GO term: neutrophil-mediated killing of symbiont cell
Species: Bos taurus
Database: Gene Ontology annotations
Description: The directed killing of a symbiont target cell by a neutrophil. The symbiont is defined as the smaller of the organisms involved in a symbiotic interaction.
Identifier: GO:0070943
Synonyms: neutrophil mediated killing of symbiont cell
Parent terms: is a killing of cells of another organism; is a neutrophil mediated cytotoxicity
Child terms with annotated genes: neutrophil-mediated killing of bacterium (3); neutrophil-mediated killing of fungus (1)
Aspect: biological process
Evidence codes: IEA electronic annotation

Genes annotated directly (1):
- ELANE (elastase, neutrophil expressed): involved in, IEA

Further genes annotated to more specific terms (2):
PCYOX1L, TREM1
